Organism: Homo sapiens
Source: Harmonizome dataset Pathway Commons Protein-Protein Interactions
Set type: interacting protein
Association: protein-protein associations from low-throughput or high-throughput protein-protein interaction data
Measurement: association by data aggregation

Genes (468):
AAK1, AAMP, ACAT1, ACTA2, ACTB, ACTBL2, ADSL, AGL, AGO1, AGO2, AHSA1, ALB, ALDH3A2, ALDOA, ALYREF, ANK2, ANKFY1, ARG1, ATG16L1, ATG3, ATG4B, ATG7, ATP5F1A, ATP5F1B, ATP6V1G2,
AZGP1, BCL2L2-PABPN1, BRCA1, C18orf32, C1QBP, CAD, CALML3, CALR, CANX, CAPZB, CARM1, CCT2, CCT3, CCT6A, CCT7, CDC5L, CDSN, CHTOP, CKAP4, CKB, CLTC, CLTCL1, CPSF6, CSTA, CSTF1,
CTPS1, CTSA, CUL3, DAP3, DAZAP1, DDX1, DDX17, DDX21, DDX24, DDX3X, DDX5, DGAT2L7P, DHX15, DHX30, DHX36, DHX9, DLST, DNAJA1, DNAJC10, DOK1, DOK7, DPF2, DSG1, DSG4, DSP,
DUT, DYNC1LI1, EBNA1BP2, EEF1A1, EEF1A2, EEF1B2, EEF1G, EEF2, EFTUD2, EIF2AK2, EIF4A1, ELAVL1, ENO1, ENO2, EPRS1, EPS15, EWSR1, EXOSC3, FABP4, FAU, FLG2, FTO, FTSJ3, FUS, G3BP1,
G3BP2, GABARAP, GABARAPL2, GAPDH, GARS1, GFAP, GM2A, GPC6, GPI, GRWD1, GSTP1, GTF3C3, GTPBP4, GUCY2F, H1-10, H1-2, H2AC4, H2BC13, H2BC21, H4C6, HACD3, HADHA, HADHB, HNRNPA0, HNRNPA1,
HNRNPA2B1, HNRNPA3, HNRNPAB, HNRNPC, HNRNPD, HNRNPDL, HNRNPF, HNRNPH1, HNRNPH2, HNRNPH3, HNRNPK, HNRNPL, HNRNPM, HNRNPR, HNRNPU, HNRNPUL1, HSD17B10, HSP90AA1, HSP90AA2P, HSP90AB1, HSP90B1, HSPA1B, HSPA1L, HSPA4, HSPA4L,
HSPA5, HSPA6, HSPA7, HSPA8, HSPA9, HSPB1, HSPD1, HSPE1, HSPH1, HYOU1, IGF2BP1, IGF2BP3, ILF2, ILF3, IMPDH2, IPO5, IRGQ, JUP, KARS1, KEAP1, KHSRP, KRT1, KRT10, KRT13, KRT14,
KRT16, KRT2, KRT24, KRT3, KRT31, KRT33B, KRT34, KRT35, KRT5, KRT6A, KRT6B, KRT6C, KRT71, KRT75, KRT76, KRT77, KRT78, KRT80, KRT81, KRT82, KRT85, KRT9, KYAT3, LANCL1, LARP1,
LGALS3BP, LGALS7B, LIN7A, LRRC15, LSM2, LSM4, LSM6, LUC7L2, LYAR, MAP1B, MARS1, MATR3, MCCC2, MDH2, MEPCE, MIF, MOV10, MPP2, MTPN, MYBBP1A, MYH2, MYH4, NAA38, NAP1L1, NAP1L4,
NBR1, NCBP1, NEDD4, NEK9, NFKB1, NIPSNAP1, NIPSNAP2, NOC3L, NOM1, NOP2, NPM1, NUCLEOLIN, NUDT1, NUDT21, NUP210, NUP88, P4HB, PABPC1, PABPC4, PABPN1, PACS1, PAICS, PAIP2, PCMT1, PDCD6,
PDIA3, PDIA6, PDXK, PEBP1, PFN1, PFN2, PGAM2, PHB1, PHB2, PHGDH, PKM, PKP1, PLOD1, PLOD3, PLRG1, POLR2E, PPIA, PPIH, PPP1CC, PPP2R1A, PPP3CB, PRDX1, PRDX2, PRDX3, PRDX4,
PRDX6, PRKCI, PRKDC, PRMT1, PRPF19, PRPF3, PRPF31, PRPF38B, PRPF4, PRPF6, PRPH, PSMD11, PSPC1, PTBP1, PUF60, PURA, PWP1, PYGL, RAB11FIP5, RAE1, RANBP2, RANBP6, RBBP4, RBM28, RBM34,
RBM39, RBM4B, RBMXL2, RCBTB1, RCN2, RFC1, RFC2, RFC4, RNF40, RO60, RPL10, RPL10A, RPL10L, RPL11, RPL12, RPL13, RPL13A, RPL14, RPL15, RPL18, RPL19, RPL21, RPL22, RPL23, RPL23A,
RPL24, RPL27, RPL28, RPL3, RPL30, RPL31, RPL34, RPL35A, RPL36, RPL4, RPL5, RPL6, RPL7, RPL7A, RPL8, RPLP0, RPLP1, RPLP2, RPS10, RPS11, RPS13, RPS15A, RPS16, RPS17, RPS18,
RPS19, RPS2, RPS20, RPS23, RPS24, RPS25, RPS3, RPS4X, RPS5, RPS6, RPS7, RPS8, RPS9, RPTN, RRP1, RSL1D1, RTCB, RTRAF, S100A9, SDHA, SEC23A, SEC23B, SEC24C, SELENBP1, SERBP1,
SERPINB3, SERPINH1, SF3B4, SFPQ, SLC25A3, SLC25A5, SMARCA4, SMARCB1, SMARCC1, SMARCC2, SMC1A, SNRNP200, SNRNP27, SNRNP70, SNRPA, SNRPB, SNRPC, SNRPD1, SNRPD2, SNRPD3, SNRPE, SNRPF, SNRPG, SPTAN1, SPTBN1,
SQSTM1, SRSF1, SRSF10, SRSF11, SRSF2, SRSF3, SRSF4, SRSF5, SRSF7, SSB, SSBP1, SSR4, STBD1, STIP1, STRAP, STRBP, SYNCRIP, TAF15, TARDBP, TBC1D2B, TCP1, TFG, TGM1, TGM3, THOC6,
TIA1, TIAL1, TMC1, TMEM160, TNRC6B, TOP1, TRA2A, TRAP1, TRIM21, TRIM28, TRIM45, TSLIG3A, TSR2, TTBK2, TUBA1C, TUBA4A, TUBB, TUBB1, TUBB4B, TUFM, TUT1, TUT4, TXN, U2AF1, U2AF2,
UBA5, UBA52, UNC80, USP15, VIM, WBP2, WDR5, WDR62, WDR77, XRCC5, XRCC6, XRN2, YAE1, YBX1, YBX3, YWHAE, YWHAZ, ZNF638

Gene set: VSIG8
V-set and immunoglobulin domain containing 8.  (NCBI Entrez Gene Database, 391123)
Link: http://www.ncbi.nlm.nih.gov/gene/391123
